cytotoxic
Homo sapiens, Harmonizome dataset GeneRIF Biological Term Annotations

Set type: biological term
Association: gene-biological term associations from literature-supported statements describing functions of genes
Measurement: association by literature curation

Genes (403):
ABCB1, ABCC11, ABCG2, ABL1, ADGRG1, ADIPOQ, AIFM1, AKR1B10, AKT1, ALCAM, ALK, ALPP, AMER1, AMH, APC, APOL2, APP, AQP3, ARHGAP45, ARRB2, ATF3, ATF4, ATG5, ATMIN, ATR,
B3GAT1, BACH1, BCL2, BCL2L1, BCL2L11, BDNF, BECN1, BPI, BRAF, BRCA1, BRCA2, BST2, BTK, BTLA, C1QBP, CALCA, CALR, CAMP, CASP1, CASP10, CASP2, CASP3, CASP8, CASR, CCL17,
CCL2, CCL21, CCL5, CCN4, CCND1, CCND2, CCR2, CCR4, CCR5, CD160, CD244, CD27, CD3G, CD4, CD40, CD40LG, CD70, CD80, CD86, CD8A, CDH1, CDK4, CDK6, CDKN1A, CDKN2A,
CDR2, CFLAR, CHEK1, CLDN3, CLDN4, CLEC12A, CLEC4C, CLEC7A, CLEC9A, CLU, CORO1A, CSNK2A1, CST3, CTAG1B, CTLA4, CTNNB1, CTSB, CX3CL1, CXCL10, CXCL12, CXCL8, CXCR3, CXCR4, CYP2W1, D6S207E,
DMD, DNM1, DUSP6, DVL1, DYSF, E2F1, EDNRA, EFHD2, EGF, EGFR, ELANE, ELAVL4, EML4, EMP2, ERBB2, ERBB4, ERCC1, ERCC3, ETV4, ETV6, FAIM, FAP, FAS, FASLG, FCGR3A,
FCGR3B, FCRL6, FERMT3, FLT3, FOXM1, FOXP3, FTO, GCG, GDI1, GDNF, GJA1, GNLY, GNMT, GNRH1, GPT, GSTP1, GZMA, GZMB, GZMK, HAVCR2, HCST, HDAC10, HECW1, HFE, HGF,
HIF1A, HLA-A, HLA-B, HLA-C, HLA-E, HMGB2, HMOX1, HNRNPK, HSBP1, HSP90AA1, HSPA2, HSPA4, HSPB1, HSPBP1, HTT, HYOU1, IAPP, ICAM1, ICOS, IDE, IDO1, IDO2, IFN1@, IFNA1, IFNB1,
IFNG, IGF1R, IGF2BP3, IGH, IL10, IL12A, IL12B, IL13, IL15, IL18, IL1B, IL2, IL21, IL27, IL2RA, IL2RG, IL32, IL4, IL4R, IL7, IL7R, IRF4, ITGAE, ITGAL, ITGAM,
ITGB2, ITGB4, ITGB7, JAK2, JUN, KCNA3, KDR, KEAP1, KIR2DL3, KIR2DL4, KIR3DL1, KIR3DL2, KITLG, KLK3, KLK4, KLRC1, KLRC2, KLRD1, KLRK1, KRT8, LAIR1, LAMP1, LCK, LEP, LGALS9,
LILRA2, LPL, LRP1, LY6K, LYST, MAGEC2, MAP3K11, MAPK1, MAPK3, MAPK8, MCL1, MET, MGMT, MICA, MICB, MIR155, MIR210, MLANA, MME, MPO, MS4A1, MSH3, MSLN, MTOR, MUC1,
MUC16, MYB, MYOD1, NAT1, NCAM1, NCR1, NCR3, NEWENTRY, NFE2L2, NFKB1, NGF, NGFR, NOS2, NOTCH1, NOTCH2, NOX4, NPM1, NRDC, OGT, P2RX7, P2RY12, PARP1, PARVA, PDCD1, PDF,
PECAM1, PGLYRP1, PIK3R1, PIK3R2, PIN1, PLA2G4A, PLAC1, PNLIPRP2, POMC, PON1, POU1F1, PPARG, PPP1R13L, PRAME, PRDM1, PRDX5, PRF1, PRG2, PRKAA1, PRKCD, PRNP, PRTN3, PSCA, PTEN, PTGS2,
PTHLH, RAB27A, RAC1, RAD51, RAF1, RB1, RCAN1, RHOA, RNASE3, ROPN1, RPA1, RPS6KA3, RREB1, RRM1, RUNX1, S100A9, SCFV, SCG5, SCGB2A2, SEL1L, SERPINA1, SET, SH2D1A, SIGLEC8, SIGLEC9,
SLAMF6, SLAMF7, SLC19A1, SLC22A1, SLC22A16, SLC6A3, SMURF1, SMURF2, SNAI1, SNAR-E, SNCA, SOD1, SPA17, SPP1, SQSTM1, SRC, SREBF1, SRGN, ST18, STAT1, STAT3, STX11, STX7, STXBP2, TAC1,
TAP1, TAP2, TBX21, TBXT, TCIRG1, TERT, TGFB1, TGFBR1, THOP1, TIA1, TIAL1, TLR2, TLR3, TLR4, TLR7, TNF, TNFRSF10A, TNFRSF10B, TNFRSF1A, TNFRSF25, TNFRSF4, TNFRSF9, TNFSF10, TNFSF11, TNFSF12,
TP53, TPBG, TPMT, TRADD, TRD, TRG, TRIB3, TRIM5, TTK, TTR, TUBB3, TXNRD1, TYMP, UBB, ULBP1, ULBP3, UNC13B, UNC13D, VDAC1, VDR, WIPF1, WT1, XAF1, XBP1, YBX1,
YBX3, YY1, ZNF395
